# NEK1 human kinase ARCHS4 coexpression

Organism: Homo sapiens
Source: Enrichr library ARCHS4 Kinases Coexp
Set type: genes whose expression correlates most with the named gene across public RNA-seq samples
Resource: http://amp.pharm.mssm.edu/archs4

Genes (299):
AC008072.1, AC156455.2, ACOXL, ADNP, AEBP2, AFG2A, AHI1, AK7, AK9, AKAP9, AL356053.1, AL365202.1, AMD1P4, AMN1, ANKRD10, ANKRD12, ANKRD26, ANKRD36, ANKRD36B, ANKRD36BP2, ANKRD36C, APC, ARB2A, ARHGAP28, ARMH4,
ASB3, ASPA, ATF2, ATOSA, ATP6AP1L, ATRX, BARD1, BRWD1, BTF3L4, BTG4, C2orf92, C6orf62, CALM2, CATIP, CBX5, CCDC144A, CCDC158, CCDC162P, CCDC169, CCDC180, CCDC27, CCDC38, CCDC81, CCDC88A, CCDC91,
CDC42BPA, CENPC, CEP162, CEP290, CEP83, CEP95, CFAP221, CFAP68, CFAP69, CFAP74, CFAP92, CFAP97D1, CHD7, COPS8, CPLANE1, CRPPA, CSNK1A1, CTD-2554C21.2, CTD-2568A17.1, CYP46A1, DAAM1, DCLRE1C, DCTN6, DCUN1D1, DELEC1,
DLEU1, DNAH14, DNAH7, DNAJB7, DNAJC24, DPYSL2, DUSP19, DYNAP, DZANK1, DZIP3, EEA1, EFCAB3, EFCAB6, EIF4E, ELP4, ENAM, EPPIN, ESCO2, ETNK1, FAM135A, FAM135B, FAM13A, FAM153CP, FAM171B, FAM228B,
FAM76A, FBXO24, FOXL2NB, FSD1L, GALR1, GGNBP1, GPBP1, GPR22, GRM7, GSG1, GSTO2, GSTT4, GTF2IP7, GTPBP10, HELB, HSPA4L, HTRA4, IAH1, IFT46, IFT74, IFT81, IGFL4, ING3, INSL6, INTU,
IQCF3, IQUB, IZUMO2, KCNRG, KCNV1, LCLAT1, LCOR, LCORL, LDHAL6CP, LHFPL5, LINC02898, LRRC74BNL, LRRTM4, LYRM7, MAGI2, MAP3K15, MAPK10, MARCHF6, MARK1, MBD5, MDH1B, MEI4, MEIOC, MMP16, MMS22L,
MORF4L1, MRPL42, MTMR7, MTPAP, MYEF2, N4BP2L2, NAA25, NBEA, NME6, NPAP1, NUGGC, ODF2L, OLA1P3, OOEP, OOSP1, OOSP2, OTUD6A, OVOS2P, PAAF1, PABPC1P11, PCMTD2, PDE8B, PGBD1, PHKB, PIAS1,
PIAS2, PPIP5K2, PPP1CB, PRDM5, PTBP2, RANBP17, RBM6, REC114, RFX3, RGPD5, RGS7, RO60, RP1-253B10.1, RP1-27O5.3, RP1-76C18.1, RP11-111M22.2, RP11-1264N5.1, RP11-16E23.4, RP11-307A17.2, RP11-386I23.1, RP11-453N18.1, RP11-455G16.1, RP11-460G11.2, RP11-586D19.1, RP11-726G1.1,
RP11-749H20.3, RP3-454G6.2, RP4-635E18.9, RPL39P26, RSPH10B2, RSPRY1, RUFY2, SAR1A, SCAI, SCAPER, SCG5, SCLT1, SDCCAG8, SEC22A, SEPTIN7P2, SETMAR, SHOC2, SHPRH, SIGLEC11, SLC15A2, SLC22A25, SLC30A2, SLC71A3P, SMAD1, SMC6,
SNCAIP, SOX6, SPAG16, SPATA6L, SRP19, SRSF6, SSBP2, STRN3, STXBP4, SUZ12P1, SYT16, TBCK, TBL1XR1, TCP11L1, TEX35, TEX9, THAP6, THUMPD1, TIGD1, TLK1, TMEM116, TMEM17, TMEM213, TMEM67, TMEM78,
TNKS, TPH2, TPRXL, TPTE2P2, TRAPPC3L, TRIM59, TRIM60, TRIM77, TRIP11, TRPC7, TSEN2, TSPYL1, TTC14, TTC33, TUBB8, TUBB8P7, UBE2W, UGGT2, USP2, USP32P3, UTP20, XRCC2, XX-CR54.1, ZBTB20, ZDHHC15,
ZFP28, ZFP82, ZKSCAN1, ZNF141, ZNF182, ZNF280B, ZNF286A, ZNF286B, ZNF300, ZNF37A, ZNF426, ZNF429, ZNF430, ZNF471, ZNF483, ZNF568, ZNF606, ZNF626, ZNF677, ZNF717, ZNF780A, ZNF791, ZNF814, ZNF840P
